# increased intestinal adenocarcinoma incidence

Organism: Rattus norvegicus
Source: Rat Genome Database, Mammalian Phenotype annotations

higher than normal incidence of a malignant neoplasm of epithelial cells in the intestine

Genes whose perturbation gives this phenotype (1):
- Apc (APC regulator of WNT signaling pathway): PMID:17360473

Identifier: MP:0002957
Parent terms: is a abnormal intestine morphology; is a increased adenocarcinoma incidence; is a increased gastrointestinal tumor incidence
